acetylcholine receptor binding
Homo sapiens, Harmonizome dataset GO Molecular Function Annotations 2015

Interacting selectively and non-covalently with an acetylcholine receptor. (Gene Ontology, GO_0033130)

Link: http://amigo.geneontology.org/amigo/term/GO:0033130
Set type: molecular function

Genes (7):
- JAK2 (Janus kinase 2)
- UBXN2A (UBX domain protein 2A)
- NRXN1 (neurexin 1)
- RIC3 (RIC3 acetylcholine receptor chaperone)
- RER1 (retention in endoplasmic reticulum sorting receptor 1)
- RAPSN (receptor associated protein of the synapse)
- DLG4 (discs large MAGUK scaffold protein 4)
